# rhabdoid tumor predisposition syndrome 1

Organism: Saccharomyces cerevisiae S288C
Source: Alliance of Genome Resources disease annotations
Evidence codes: IEA electronic annotation

A rhabdoid tumor predisposition syndrome that has material basis in heterozygous germline mutation in the SMARCB1 gene on chromosome 22q11.

Associated genes (2):
- SFH1 (Sfh1p): implicated via orthology, IEA based on SMARCB1 (Hsa)
- SNF5 (Snf5p): implicated via orthology, IEA based on SMARCB1 (Hsa)

Identifier: DOID:0070618
Synonyms: Brain Tumor, Posterior Fossa, of Infancy, Familial; RTPS1
Parent terms: is a rhabdoid tumor predisposition syndrome
